protein processing (GO:0016485)
Rattus norvegicus, miEAA, GO Annotations indirect mature

microRNAs (5):
- rno-let-7a-5p
- rno-miR-133a-3p
- rno-miR-18a-5p
- rno-miR-290
- rno-miR-30a-5p
